CA13_188, allen brain
Homo sapiens, Human Reference Atlas ASCT+B tables

Located in: hippocampal gyrus (formation)
Organ: allen brain
References: Siletti, Kimberly et al. 2022. "Transcriptomic diversity of cell types across the adult human brain." bioRxiv. https://doi.org/10.1101/2022.10.12.511898; https://doi.org/10.1101/2022.10.12.511898

Gene markers (4):
- CCBE1 (collagen and calcium binding EGF domains 1)
- COL24A1 (collagen type XXIV alpha 1 chain)
- CTXND1 (cortexin domain containing 1)
- LINC02055 (long independently transcribed non-coding RNA 2055)
